Organism: Mus musculus
Source: Enrichr library MGI Mammalian Phenotype 2017
Set type: genes associated with a phenotype

Genes (14):
Scyl1, Ntrk2, Dll1, Hoxb6, Egr2, Vegfa, Bdnf, Neurog2, Gabbr1, Gfra1, Hoxb5, Dst, Gdf15, Adgrg6

Set: MP:0002752 abnormal somatic nervous system morphology
